# heme binding

Organism: Candidozyma auris
Source: Gene Ontology annotations
Aspect: molecular function
Evidence codes: IEA electronic annotation

Binding to a heme, a compound composed of iron complexed in a porphyrin (tetrapyrrole) ring.

Genes annotated directly: enables, IEA (61):
- B9J08_000002
- B9J08_000173
- B9J08_000487
- B9J08_000491
- B9J08_000789
- B9J08_001182
- B9J08_001224
- B9J08_001364
- B9J08_001372
- B9J08_001515
- B9J08_001525
- B9J08_001588
- B9J08_001987
- B9J08_002298
- B9J08_002349
- B9J08_002366
- B9J08_002668
- B9J08_002691
- B9J08_003612
- B9J08_003804
- B9J08_004478
- B9J08_004742
- B9J08_004885
- B9J08_005308
- B9J08_005548
- CJI97_000175
- CJI97_000487
- CJI97_000491
- CJI97_000790
- CJI97_001079
- CJI97_001089
- CJI97_001156
- CJI97_001232
- CJI97_001240
- CJI97_001382
- CJI97_001424
- CJI97_001439
- CJI97_001722
- CJI97_001841
- CJI97_001893
- CJI97_001911
- CJI97_002178
- CJI97_002420
- CJI97_002508
- CJI97_002721
- CJI97_002743
- CJI97_002853
- CJI97_003301
- CJI97_003685
- CJI97_003876
- CJI97_004225
- CJI97_004538
- CJI97_004567
- CJI97_004629
- CJI97_004710
- CJI97_004973
- CJI97_005069
- CJI97_005138
- CJI97_005392
- ERG11 (sterol 14-demethylase)
- ERG5

Identifier: GO:0020037
Synonyms: haem binding
Parent terms: is a tetrapyrrole binding
